microRNA set: GO0002051 osteoblast fate commitment
Species: Mus musculus
Database: miEAA, miRWalk GO mature

microRNAs (23):
mmu-miR-23b-3p, mmu-miR-199a-3p, mmu-miR-34c-5p, mmu-miR-34a-5p, mmu-miR-338-3p, mmu-miR-2861, mmu-miR-27b-3p, mmu-miR-217-5p, mmu-miR-211-5p, mmu-miR-181a-5p, mmu-miR-218-5p, mmu-miR-340-5p, mmu-miR-133a-3p, mmu-miR-146a-5p, mmu-miR-205-5p, mmu-miR-24-3p, mmu-mir-137, mmu-miR-23a-3p, mmu-miR-135a-5p, mmu-miR-223-3p, mmu-miR-124-3p, mmu-miR-204-5p, mmu-miR-30c-5p
